# allergic rhinitis

Organism: Homo sapiens
Source: DISEASES (Jensen lab), experiments channel; confidence from 1 to 5

A rhinitis that is an allergic inflammation and irritation of the nasal airways involving sneezing, runny nose, nasal congestion, itching and tearing of the eyes caused by exposure to an allergen such as pollen, dust, mold, animal dander and droppings of cockroaches or house dust mites.

Genes annotated directly: confidence 1, TIGA (325):
GNPDA1, ZBTB38, PIGX, H4C3, MOB4, ABCB8, PIBF1, PPCDC, PRR5L, AQP6, ATG16L1, IP6K3, RNF39, IQCH, STX18, POLI, MANF, PNPLA1, MED11, SMCO1, MUCL3, CRTAP, HLA-DPA1, HLA-DMA, PSMA6,
ALOX15, DAW1, H3C4, NT5DC4, MED24, H1-1, COL11A2, SMAD4, POLR1H, IRF1, POLR1F, SPRY4, PRKCQ, RMI2, MPST, BATF3, PRMT2IP, ZNF671, SKP1, PELP1, MMEL1, UBAC2, IL6R, UQCC2, ACADS,
CCL20, FBXW2, SHE, DLG1, IL21R, FAM76B, NFATC2, IL1A, ENDOG, TRIM8, LINC03041, NEK6, TESPA1, NCF4, SPOUT1, CEP19, LRRC43, TDRD10, SMTNL2, CEP57, TNP2, KAT5, CTSW, ATG9B, PRM3,
TNFRSF8, H2BC4, CFL1, IL27, AQP2, MAP3K14, RCOR1, LEMD2, TM9SF2, MUC22, REL, VDAC1, VAX2, TCF7, KCTD20, CCDC146, H2AC7, AHI1, RELCH, SPHKAP, KYAT1, RASA2, COMMD9, THEMIS, H3C1,
NEUROD4, H2BC3, ARL3, GARIN4, TMEM232, OTULIN, CSF3, ELAC1, MYL6B, TNFSF4, HLA-A, PHB1, ZNF551, SFTA2, H1-6, CDK5, B3GNT4, SGF29, TRAF1, CCHCR1, SNX31, IL5, ETS1, ANKRD46, IL37,
ARHGAP27, FAIM2, RFTN2, TEF, OGFOD2, PKN3, UNC119B, PHF19, CLIP1, PTPRK, PSMB7, KYNU, HLA-DPB1, MIIP, ABCB5, ZBTB10, NOS3, GGT6, AKAP11, TNFSF8, S100A11, TRAF6, H2AC4, ETV7, BRD10,
TCF19, HES5, CLEC4F, MRPS31, INPP5D, RPTN, SPTAN1, EIF3C, CKAP2L, PSMD3, PLEKHM1, TRAF3, PRXL2B, PUS10, HSD17B4, DYNC2I2, TNFAIP8, HLA-DMB, ANKH, H4C4, MUS81, MYBBP1A, ATP9A, KLF5, PRM1,
ADD2, FBXO45, SCAMP5, SOCS1, ZNF587B, HSPD1, SNX32, ZC3H10, UBE2Q1, ATF3, H4C1, AKR1E2, OTULINL, HLA-DOA, EFEMP2, H6PD, HSPE1, AQP5, LHX2, H4C2, TNFSF11, MYL6, RPL41, TTC34, ZNF211,
RNASEH2C, SLC4A2, FERD3L, H1-4, RUNX1, NDFIP1, ARHGEF16, H2BC6, TTC27, FOXR1, TBC1D13, PSORS1C2, PITPNM2, SULT1A1, CIMIP4, THRA, SLC25A46, TCHHL1, ZER1, MLN, COL15A1, ZNF776, FASTK, PXYLP1, TNFRSF11A,
MFN2, BNC2, CBLN1, ASIC3, NUPR1, VPS33A, GSAP, DIABLO, RAD54L2, H2BC7, COQ10B, C5, IL31, MLXIP, PSMD5, PRM2, ARL6IP4, NPIPB8, SPNS2, MSX1, PA2G4, BRD2, TOB2, MUCL1, ZNF586,
NFKBIA, CD200R1L, TNC, AGAP3, CSF2RB, IL4R, DCAF1, PHF5A, PANK4, TCHH, GPATCH1, CAMK4, MEX3C, FIBP, MUC21, ZNF552, PRDM16, UPK2, KCNH2, NEU2, H2BC5, PXT1, FOXA1, TNFRSF14, ESYT1,
CD200R1, ZNF652, MLEC, RACGAP1, TRIM31, PAPOLG, PLCH2, SPSB1, RBM15B, PAK2, NEGR1, ABCB9, ARRB2, ZSCAN4, ZDHHC12, TMUB1, TGFBR1, SF3B1, STARD6, CARD11, SLC22A5, ACO2, TRIM40, NSL1, AP5B1,
CD207, RYBP, OVOL1, NRROS, PPP1R11, SET, IL1B, WDR53, SULT1A2, BNIP5, H2AC6, C18orf54, TAX1BP1, HFE, NSMCE1, TST, FIGLA, ARHGAP15, H1-2, TNFAIP3, ZNF154, PPP2CA, TNFRSF1B, ZNF365, POU5F1

Genes annotated directly: confidence 2, TIGA (199):
IL36R, PSORS1C1, CLEC16A, PFDN2, RPS26, TTC33, RANBP6, SH2B3, BTG4, CDK2, ATP10B, SLC68A1, B4GALT3, SMARCE1, NDUFS2, SEPTIN8, PSMB9, RTF1, DTYMK, SLC39A8, NEU4, EMSY, ACTR1A, BRAP, PMEL,
RBM17, GLB1, THEM5, TLR1, UGT3A1, HLA-DQB2, CDK2AP1, HLA-DOB, MANBA, ERBB3, MED22, OAZ3, DDX6, IL18RAP, SURF1, CCNI2, FBXL15, CREG1, ORMDL3, PYM1, USP21, JAZF1, EAF2, ZBED8, BCL6,
HLA-DRB5, TOMM40L, DEDD, KIF3A, BABAM2, SURF4, THEM4, TDRKH, KLF3, PLB1, ING5, IQCB1, PFKFB3, HLA-DRB1, ADAMTS4, RORC, FOSL2, PDCD1, RAD50, IL18R1, MCCD1, PLCL1, PTTG1, SMAD3, WDR88,
IKZF4, TMPPE, RIIAD1, C6orf15, D2HGDH, KRT222, HLA-DQA2, ATG4B, SBNO1, LPP, SLC45A1, ATP6V1G2, C2CD4D, PCP4L1, IL2RA, FAM114A1, IL4, GMEB2, DDX39B, PPOX, ITPKA, GAL3ST2, SLC2A4RG, POU2F1, ADAD1,
SUOX, RPAP1, LRRC32, SPEF2, TLR10, NFKB2, SURF6, ZGPAT, MTRFR, MICB, TNFRSF6B, HRNR, ATXN2, IL33, WDR36, CEBPA, SLC7A10, HLA-C, AAGAB, SLU7, SIK2, TAP1, IKZF3, CXCR5, HLA-B,
IL2, BCL9L, TYRO3, DGKA, GSDMB, LIME1, MPHOSPH9, SDHC, CUEDC2, TLR6, APOA2, LAYN, FOXO1, ZNF217, PSD, HLA-DQA1, OBP2B, FLG2, TSHZ2, LTK, HOATZ, NR1I3, ZBTB46, IL7R, RUNX3,
SURF2, ILDR1, NDUFAF1, RORA, CCR7, SPPL3, CLIC4, MYC, IL33R, BLTP1, CAPSL, LINGO4, ARFRP1, TAP2, LRRC3C, RERE, ZNF774, ZPBP2, PSMB8, CD247, SLC15A2, MRPL9, NUSAP1, IL15RA, FCER1G,
IL21, BOLL, STMN3, FLG, LRP3, EYA2, RAD51B, GSDMA, ITGB8, CCR4, SUFU, NIT1, IL13, GBF1, IQGAP1, BACH2, NFKB1, KRT24, TSLP, RPL7A, UFC1, CRTC3, RAB5B, RTEL1

Identifier: DOID:4481
Synonyms: allergic rhinitides; ALRH; atopic rhinitis; non-seasonal allergic rhinitis; perenial allergic rhinitis; pollenosis
Parent terms: is a respiratory allergy; is a rhinitis
